chr18 35904818 35934142
Homo sapiens, miEAA, miRBase Cluster precursor

microRNAs (2):
hsa-mir-187, hsa-mir-3929
